Organism: Rattus norvegicus
Source: Alliance of Genome Resources disease annotations
Evidence codes: IEP expression pattern

Associated genes (1):
- Rgs2 (regulator of G-protein signaling 2): marker, IEP PMID:18372098

Disease: female stress incontinence
Identifier: DOID:724
Synonyms: female urinary stress incontinence
Parent terms: is a bladder disease; is a Urinary Incontinence, Stress
